# peptide catabolic process

Organism: Sus scrofa
Source: Gene Ontology annotations
Aspect: biological process
Evidence codes: IBA biological aspect of ancestor; IEA electronic annotation

The chemical reactions and pathways resulting in the breakdown of peptides, compounds of 2 or more (but usually less than 100) amino acids where the alpha carboxyl group of one is bound to the alpha amino group of another.

Genes annotated directly (2):
- CPQ (carboxypeptidase Q): involved in, IBA; IEA
- LTA4H (leukotriene A4 hydrolase): involved in, IBA; IEA

Genes annotated directly: involved in, IBA (7):
ANPEP ENPEP ERAP1 ERAP2 IDE LVRN TRHDE

Genes annotated directly: involved in, IEA (5):
ACE ADAMTS13 LOC100513961 NAALADL1 TPP1

Further genes annotated to more specific terms (4):
CTSH, ECE1, LNPEP, MME

Identifier: GO:0043171
Synonyms: peptide breakdown; peptide catabolism; peptide degradation
Parent terms: is a peptide metabolic process; is a catabolic process
Child terms with annotated genes: neuropeptide catabolic process (5)
